Organism: Homo sapiens
Source: Harmonizome dataset Reactome Pathways 2014
Set type: pathway

Genes (70):
MYC, E2F4, MTMR4, UBE2D3, TRIM33, PRKCZ, SERPINE1, USP9X, PPP1CB, PARD3, E2F5, SMAD3, PMEPA1, TGIF2, RHOA, NEDD8, ZFYVE9, PARD6A, XPO1, UCHL5, RBL1, CGN, USP15, SMAD4, PPP1CC,
PPM1A, HDAC1, ARHGEF18, RNF111, STUB1, TGFBR1, PPP1CA, RPS27A, CDK8, FURIN, PARP1, SP1, SMAD2, WWTR1, NCOR2, CDKN2B, CCNT1, MEN1, JUNB, TGFBR2, NCOR1, TFDP1, BAMBI, SMURF1, TFDP2,
UBE2D1, NEDD4L, UBC, CCNC, TGFB1, CDK9, UBA52, SMURF2, SMAD7, F11R, UBE2M, CBL, CCNT2, TGIF1, PPP1R15A, UBB, SKIL, FKBP1A, STRAP, SKI

Set: TGFBR2 MSI Frameshift Mutants in Cancer
Link: http://www.reactome.org/PathwayBrowser/#/R-HSA-3642279
